Organism: Arabidopsis thaliana
Source: Gene Ontology annotations
Aspect: cellular component
Evidence codes: IBA biological aspect of ancestor; IDA direct assay; IEA electronic annotation

Genes annotated directly (7):
- CTC1 (conserved telomere maintenance component 1): located in, IDA PMID:19854131; IEA
- WHY1 (ssDNA-binding transcriptional regulator): located in, IDA PMID:17217467
- MDO1 (telomere-capping, CST complex subunit): located in, IDA PMID:23572541; IEA
- TBP1: located in, IDA PMID:10798613
- RPA2 (replicon protein A2): is active in, IBA
- STN1 (Nucleic acid-binding, OB-fold-like protein): located in, IDA PMID:19064932; IEA
- RPA32B (Replication protein A, subunit RPA32): is active in, IBA

Genes annotated directly: located in, IEA (6):
- AT2G04395 (Nucleic acid-binding, OB-fold-like protein)
- AtPOT1a (Nucleic acid-binding, OB-fold-like protein)
- AtPOT1b (Nucleic acid-binding, OB-fold-like protein)
- ATRX (P-loop containing nucleoside triphosphate hydrolases superfamily protein)
- HAG2 (histone acetyltransferase of the GNAT family 2)
- TERT (telomerase reverse transcriptase)

Complexes and other annotated entities (1):
- WHY1 complex: located in, IDA PMID:17217467

Further genes annotated to more specific terms (2):
ATRAD17, AT1G77620

GO term: chromosome, telomeric region
The end of a linear chromosome, required for the integrity and maintenance of the end. A chromosome telomere usually includes a region of telomerase-encoded repeats the length of which rarely exceeds 20 bp each and that permits the formation of a telomeric loop (T-loop). The telomeric repeat region is usually preceded by a sub-telomeric region that is gene-poor but rich in repetitive elements. Some telomeres only consist of the latter part (for eg. D. melanogaster telomeres).
Identifier: GO:0000781
Parent terms: is a chromosomal region
Child terms with annotated genes: chromosome, telomeric repeat region (6)
